# HSFX2 (heat shock transcription factor family, X-linked 2)

Organism: Homo sapiens
Source: ChEA3 tissue library, adipose
Content: genes co-expressed with the factor in samples of this tissue

Co-expressed genes (300):
RP11-101E5.7, RP11-599J14.2, ABC7-42391500H16.4, SCRT1, USP17L24, USP17L25, USP17L26, CREB3L3, FAM90A27P, OPN1MW, ODF4, SOHLH1, FOXN1, EPS8L3, XXYAC-YRM2136_A.2, PSMB11, AC079355.1, TP53TG3E, RSPO4, MARCHF9, TUBA3E, KRTAP10-8, KCNH4, PRRT1, AC114783.1,
LLNLR-304A6.2, RP11-75A9.1, ACTL6B, DLX4, GOLGA8G, SPATA31A1, FOXI2, WDR88, GNG13, KNCN, FKBP4P7, OTX1, SPATA31A5, ODAD3, KIR2DL5A, CHRNA4, SLC34A1, SYT3, GSX1, FAM131C, CTC-459F4.7, GGT3P, KCNT1, NXF5, PAX2,
PSMC1P5, SCRT2, CFAP206, ZAN, PLA2G2F, LY6G6C, INHBC, MTND5P31, SLC17A7, PROKR2, CGB7, RP11-342M3.2, FGF22, USP17L14P, EPHA8, RP11-794P6.2, SPMAP2, FIZ1, SSX2, ACTL9, DKKL1, BNIP3P17, OR10P1, GOLGA6L2, ZDHHC12,
MUC2, TMSB15B, GRID2IP, GRIK4, KLK15, CCER2, RPP21, GOLGA6L6, JPH4, RP3-407E4.3, POM121L6P, CACNA1B, VRTN, C10orf71, CBX1P5, FOXB1, PRR36, RP11-104H15.12, NPBWR2, RP11-395L14.13, KRTAP10-3, APOC2, CAPN13, HCN4, COL2A1,
ASCL1, FKBP2, FAM27D1, MUC4, KCNJ9, GPR179, SP7, HOXB1, ADGRB1, FOXP3, DDX11L16, OR5BD1P, GRM4, SLC22A8, BPIFA4P, IL13, MUC12, MUC6, OR8D1, GARIN5B, PGLYRP2, PNMA5, SLC28A1, ELOF1, HTR3C,
TEX13B, SCNM1, CARMIL2, KRT16P1, DNM1P31, MUC5B, GRM2, LAG3, LMTK3, RP11-98J23.1, KLK4, WFIKKN1, FBN3, SLC47A2, SULT2B1, TBX6, KLK14, KRTAP10-10, TARM1, FEV, CROCC2, B3GNT6, SLC6A11, CHCHD10, AVPR1B,
OR7E11P, SCGB2B2, ATP5F1D, ODAD1, LINGO4, DNM1P34, CES1P1, PLK5, ESPN, KRT42P, GOLGA6L3P, RTL8A, ATP6V0CP1, REXO1L6P, KIR2DP1, PET100, USE1, ABC13-47488600E17.1, GAB4, CARMIL3, AC026369.1, NPC1L1, ANTXRL, CPNE6, OCEL1,
HTR6, CYP11B1, ISLR2, NUPR1, LRRC3, AC092933.4, PPDPF, GLI1, IGFN1, SALL1P1, RP11-93M12.1, KCNC1, MUC3A, ATAT1, PRSS45P, PAX4, ST8SIA2, TMEM235, TP53AIP1, RP11-989E6.11, HIGD2A, RNASEK, SRRM1P3, MMP24OS, P2RX2,
GNPTG, CHCHD5, SAXO2, DAO, SYCE1L, NDUFS6, TMPRSS6, ACTL8, USP17L23, ATP5PF, SPACA6, CASP14, PROB1, OTOG, TECRP1, KRT3, FGD5P1, RP11-599B13.9, MUC17, ONECUT1, TMEM179, MTCO2P23, USB1, NSUN5P2, COX5A,
ETV2, RPLP2, NDUFA7, CLDND2, RTP5, CT476828.21, CT476828.5, DLX5, PAQR6, CHAT, CELF3, ZDHHC22, GFY, NDUFC1, MOSPD3, KRTCAP2, PRSS27, MSRB2, KEL, CISD3, C1orf167, AC105339.1, LHX5, MFRP, TRIR,
GNAT1, MTATP6P1, METTL26, POLR2F, RP11-1023L17.2, GET4, MTND6P8, F8A1, IL9RP2, CAMTA1, PIGZ, SLC6A7, TAF10, CATSPER1, RPS15, POLR2J, SLC6A3, U82671.8, HAPLN2, SLC23A1, SPATA31E3P, PROCA1, PNCK, SLC29A4P2, NXF2B,
TRAPPC5, TCEA2, GOLGA6L17P, GNG5, CXCR5, DCTN3, COX6A1, SPAG11B, RP11-823P9.3, TTLL10, CTC-281F24.5, NDUFA8, MRE11P1, U82695.5, WRAP73, AC069513.1, PTMS, EMX1, RTBDN, GOLGA6C, SLC39A4, ACTL7B, RAB4B, RNF208, AC009299.4
